Phenotype: Pseudocoarctation of the aorta
Species: Homo sapiens
Database: Human Phenotype Ontology gene annotations
Description: Pseudocoarctation is a congenital anomaly of kinking, or buckling, of the aorta without a pressure gradient across the lesion. It is characterized by elongation and kinking of the aorta at the level of the ligamentum arteriosum.
Identifier: HP:0005295
Parent terms: is a Abnormal aortic arch morphology

Genes with this phenotype in their diseases (1):
- DHRS3 (dehydrogenase/reductase 3): craniosynostosis-scoliosis syndrome (OMIM:621499, 1/9)
